cell projection cytoplasm
Homo sapiens, Harmonizome dataset GO Cellular Component Annotations 2015

All of the contents of a cell projection, excluding the plasma membrane surrounding the projection. (Gene Ontology, GO_0032838)

Link: http://amigo.geneontology.org/amigo/term/GO:0032838
Set type: cellular component

Genes (16):
OPRM1 SOD1 GRIK3 CANX CDKL5 MAP2K1 MAP2K4 MAPK1 LRRK2 UHMK1 ADA DLG4 GABARAPL1 GRIK2 KLHL17 WLS
